Organism: Homo sapiens
Source: Harmonizome dataset HMDB Metabolites of Enzymes
Set type: metabolite
Association: protein-metabolite associations by manual literature curation
Measurement: association by literature curation

Genes (34):
APOA1, APOA4, APOA5, APOB, APOC3, APOE, CD36, CEL, CES1, CETP, CPT1A, CPT1B, CPT2, DGAT1, DGAT2, LIPA, LIPC, LIPE, LIPF, LIPG, LPL, MGLL, MOGAT1, MOGAT2, MOGAT3,
MTTP, P4HB, PLB1, PNLIP, PNLIPRP1, PNLIPRP2, PNPLA3, PNPLA4, SLC27A1

Gene set: TG(24:0/22:2(13Z,16Z)/22:5(4Z,7Z,10Z,13Z,16Z))
Link: http://www.hmdb.ca/metabolites/HMDB47501
